GO term: lateral motor column neuron migration
Species: Sus scrofa
Database: Gene Ontology annotations
Description: The orderly movement of a lateral motor column neuron from one site to another. A lateral motor column neuron is a motor neuron that is generated only on limb levels and send axons into the limb mesenchyme.
Identifier: GO:0097477
Parent terms: is a spinal cord motor neuron migration
Aspect: biological process
Evidence codes: IEA electronic annotation

Genes annotated directly (1):
- LHX1 (LIM homeobox 1): involved in, IEA
